Organism: Homo sapiens
Source: miEAA, GO Annotations indirect mature

microRNAs (102):
- hsa-miR-6077
- hsa-miR-545-3p
- hsa-miR-181a-5p
- hsa-miR-6511b-5p
- hsa-miR-6811-5p
- hsa-miR-6838-5p
- hsa-miR-4318
- hsa-miR-25-3p
- hsa-miR-7-5p
- hsa-miR-3680-3p
- hsa-miR-2681-5p
- hsa-miR-195-5p
- hsa-miR-4326
- hsa-miR-6815-3p
- hsa-miR-32-5p
- hsa-miR-548ah-5p
- hsa-miR-6809-5p
- hsa-miR-320d
- hsa-miR-4429
- hsa-miR-490-3p
- hsa-miR-3133
- hsa-miR-548z
- hsa-miR-6512-5p
- hsa-miR-218-5p
- hsa-miR-18a-5p
- hsa-miR-4446-5p
- hsa-miR-1264
- hsa-miR-15b-5p
- hsa-miR-4774-5p
- hsa-miR-8061
- hsa-miR-320a-3p
- hsa-miR-6814-5p
- hsa-miR-557
- hsa-miR-193b-5p
- hsa-miR-32-3p
- hsa-miR-335-5p
- hsa-miR-3691-5p
- hsa-miR-4708-3p
- hsa-miR-183-3p
- hsa-miR-16-5p
- hsa-miR-133a-3p
- hsa-miR-3140-3p
- hsa-miR-5585-3p
- hsa-miR-4693-5p
- hsa-miR-410-3p
- hsa-miR-4752
- hsa-miR-6765-3p
- hsa-miR-548d-3p
- hsa-miR-367-3p
- hsa-miR-3609
- hsa-miR-5701
- hsa-miR-3714
- hsa-miR-376c-5p
- hsa-miR-3622a-3p
- hsa-miR-6833-5p
- hsa-miR-4468
- hsa-miR-3121-5p
- hsa-miR-208a-5p
- hsa-miR-30b-5p
- hsa-miR-375-3p
- hsa-miR-548h-3p
- hsa-miR-128-3p
- hsa-miR-363-3p
- hsa-miR-619-3p
- hsa-miR-4760-5p
- hsa-miR-6079
- hsa-miR-1910-3p
- hsa-miR-15a-5p
- hsa-miR-124-3p
- hsa-miR-320b
- hsa-miR-376b-5p
- hsa-miR-532-5p
- hsa-miR-302f
- hsa-miR-9-3p
- hsa-miR-2467-3p
- hsa-miR-4452
- hsa-miR-3622b-3p
- hsa-miR-3923
- hsa-miR-92a-3p
- hsa-miR-892a
- hsa-miR-208b-5p
- hsa-miR-561-3p
- hsa-miR-507
- hsa-miR-3064-3p
- hsa-miR-6511a-5p
- hsa-miR-4742-5p
- hsa-miR-4635
- hsa-miR-8056
- hsa-miR-153-5p
- hsa-miR-186-5p
- hsa-miR-148b-3p
- hsa-miR-497-5p
- hsa-let-7b-5p
- hsa-miR-548bb-3p
- hsa-miR-155-5p
- hsa-miR-92b-3p
- hsa-miR-4715-3p
- hsa-miR-320c
- hsa-miR-450b-5p
- hsa-miR-424-5p
- hsa-miR-4474-3p
- hsa-miR-548ac

microRNA set: labyrinthine layer blood vessel development (GO:0060716)
